# HP_SPLANCHNIC_VEIN_THROMBOSIS

Organism: Homo sapiens
Source: MSigDB 2026.2.Hs, Human Phenotype Ontology

Splanchnic vein thrombosis. The term splanchnic vein thrombosis encompasses Budd-Chiari syndrome (hepatic vein thrombosis), extrahepatic portal vein obstruction (EHPVO), and mesenteric vein thrombosis; the word splanchnic is used to refer to the visceral organs (of the abdominal cavity). [https://orcid.org/0000-0002-0736-9199, PMID:20532730]

Members (26):
CALR, CASR, CD55, CPA1, CTNNB1, CTRC, EPAS1, F5, F8, JAK2, KCNN4, MET, MPL, NOTCH1, PIEZO1, PIGA, PIGM, PRSS1, PRSS2, PSKH1, SERPINC1, SH2B3, SLC4A1, TET2, TP53,
TRPV6

Exact source: HP:0030247
